PMC10458661__F2
Homo sapiens, Harmonizome dataset PFOCR Pathway Figure Associations 2024

TLR and RLR signaling pathways present in airway epithelial cells in response to viral infections (Pathway Figure Optical Character Recognition, )

Study: PMC10458661
Link: https://pfocr.wikipathways.org/figures/PMC10458661__F2.html
Set type: pathway
Association: protein-pathway associations extracted from figures in published literature
Measurement: association by literature curation

Genes (8):
TLR8, TLR2, TLR3, TLR4, TLR7, TLR9, TBK1, MYD88
